# Cytoplasmic exosome (RNase complex)

Organism: Homo sapiens
Source: Enrichr library Jensen COMPARTMENTS
Set type: proteins located in a subcellular compartment
Resource: http://compartments.jensenlab.org/

Genes (14):
- EXOSC7 (exosome component 7)
- EXOSC4 (exosome component 4)
- GTPBP1 (GTP binding protein 1)
- PNPT1 (polyribonucleotide nucleotidyltransferase 1)
- DIS3 (DIS3 exosome endoribonuclease and 3'-5' exoribonuclease)
- EXOSC9 (exosome component 9)
- DIS3L (DIS3 like exosome 3'-5' exoribonuclease)
- EXOSC3 (exosome component 3)
- DIS3L2 (DIS3 like 3'-5' exoribonuclease 2)
- EXOSC2 (exosome component 2)
- EXOSC6 (exosome component 6)
- EXOSC8 (exosome component 8)
- CARHSP1 (calcium regulated heat stable protein 1)
- EXOSC5 (exosome component 5)
